Organism: Rattus norvegicus
Source: Gene Ontology annotations
Aspect: biological process
Evidence codes: IEA electronic annotation; ISO sequence orthology; ISS sequence or structural similarity

Genes annotated directly (2):
- Ccr2 (C-C motif chemokine receptor 2): involved in, ISS; ISO
- Ptprc (protein tyrosine phosphatase, receptor type, C): involved in, IEA; ISO

GO term: positive regulation of hematopoietic stem cell migration
Any process that activates or increases the frequency, rate or extent of hematopoietic stem cell migration.
Identifier: GO:2000473
Synonyms: positive regulation of hemopoietic stem cell migration
Parent terms: is a positive regulation of cell migration; is a regulation of hematopoietic stem cell migration
Regulates: positively regulates hematopoietic stem cell migration
